Relations of Homo sapiens NEUROG1 in MSigDB transcription factor motif sets, through Pathway Commons

NEUROG1 has its expression controlled by CEBPA; CEBPD; FOXC1; FOXM1; FOXO4; ITGAL; KAT2B; LEF1; MAZ; NKX2-1; ONECUT1; PAX4; PAX8; POU1F1; POU2F1; POU3F1; POU3F2; POU6F1; PPARA; RXRB; SP1; VSX1; ZBTB14; ZEB1.